Organism: Caenorhabditis elegans
Source: Alliance of Genome Resources disease annotations
Evidence codes: IEA electronic annotation

Associated genes (1):
- unc-53 (Adapter protein unc-53;Calponin-homology (CH) domain-containing protein): implicated via orthology, IEA based on NAV3 (Hsa)

Disease: neurodevelopmental disorder with poor or absent speech, dysmorphic facies, and behavioral abnormalities
An autosomal recessive intellectual developmental disorder characterized by global developmental delay including delays in walking and speech development, with some having hypotonia and inability to walk unsupported and most being nonverbal, intellectual disability ranging from mild to severe, and behavioral features including aggression, hyperactivity, and autism that has material basis in homozygous mutation in the NAV3 gene on chromosome 12q21.
Identifier: DOID:0070815
Synonyms: NAV3-ASSOCIATED NEURODEVELOPMENTAL DISORDER; NEDSFB; NEDUA; UMAIR-ALFADHEL NEURODEVELOPMENTAL DISORDER
Parent terms: is a autosomal recessive intellectual developmental disorder; is a Facies; is a Language Development Disorders
